Organism: Arabidopsis thaliana
Source: Gene Ontology annotations
Aspect: biological process
Evidence codes: IDA direct assay; IMP mutant phenotype

Genes annotated directly (5):
- ABCG37 (pleiotropic drug resistance 9): involved in, IMP PMID:24015802; IMP PMID:28623273
- AT1G47395 (uncharacterized protein): involved in, IMP PMID:34618058
- AT1G47400 (uncharacterized protein): involved in, IMP PMID:34618058
- BGLU21 (Glycosyl hydrolase superfamily protein): acts upstream of or within, IDA PMID:19965874
- PEN3: involved in, IMP PMID:28623273

Further genes annotated to more specific terms (9):
AT3G12900, UGT78D2, AT5G12270, AT3G13610, AT1G28680, CCoAOMT1, CYP98A3, AT1G55290, CYP82C4

GO term: coumarin metabolic process
The chemical reactions and pathways involving coumarins, compounds derived from the phenylacrylic skeleton of cinnamic acids.
Identifier: GO:0009804
Synonyms: coumarin metabolism
Parent terms: is a phenylpropanoid metabolic process
Child terms with annotated genes: coumarin biosynthetic process (9)
